Transcription factor: LBX1 (ladybird homeobox 1)
Species: Homo sapiens
Database: ChEA3 tissue library, ovary
Content: genes co-expressed with the factor in samples of this tissue

Co-expressed genes (300):
RP11-776K3.1 CALHM4 MMRN1 LHX8 HGF SGCZ TYRP1 DDX43P3 HOXB9 GNG8 PLPPR3 HMGB3P18 VMO1 ARMC9 RP11-12A20.12 CXADRP3 PRSS3P4 SYPL2 RP11-323I15.3 TEX15 RP11-459D22.1 AC055876.1 AC006026.9 CXXC4 AC092013.1
SOCS2 CTD-2160D9.1 TRBV26OR9-2 CDC42EP5 RP11-578F21.10 NES UBTFL10 HOXC10 SATB1 MEIOB AP000648.6 RP11-810K23.10 GLI1 HTR2B PTH2 RIPPLY2 PGPEP1L NR2F1 ANO3 RP11-485O14.1 HOXB5 MAB21L2 HOXC6 RP11-669B18.1 CDC50B
FERMT2 RPS26P4 CBX8 TBX2 RP11-810K23.9 CFH FOXN4 DLX2 AC010091.1 FZD8 PCOLCE AC104451.2 SIX1 PLA2G3 LINC00265-3P UTF1 RP11-746P2.3 SPRY2 HOXB6 KAZALD1 PRSS16 RBM17P1 AC243734.1 GFY CTC-260E6.2
RSU1 PWWP2AP1 LIN28B RP11-666A1.4 RP11-589M4.4 GJA1 COLGALT2 FBP2 RBM17P4 CCND2 ARF4P4 MSRB3 ANKRD34A PLPP7 CNNM1 MAB21L1 SHISA7 MEF2B NAP1L3 RERGL CTD-2126E3.5 SUN3 ARMCX2 RP11-846F4.11 RNASEH1P1
HTR1F CH17-248H7.2 DDR2 GNPNAT1 PBX3 FGF21 CYSLTR2 DKKL1 SHISAL2B NF1P8 CTD-2587H24.4 NME4 OR4K7P FOXO1B C2CD4C RBPMS2 KB-1269D1.8 TERF1P2 CCDC8 EIF3F DLX1 GSTM3P1 HBQ1 HOXB8 JAM3
BAGE5 RP11-17M15.2 RDH10 RPS4XP3 HBZ FGFBP3 ELOVL4 ITPKA RP11-206L10.17 LIPG TDRD3 SSBP4 CPT1C ATP8B2 PTCH1 RPL23AP60 HOXB2 MED15P4 CCR1 UNC93B2 RP11-494O16.3 PEBP1P1 RP11-267M23.5 ADAM11 PAX9
EPOP MAPK12 BRINP3 RP5-935K16.2 RAB34 GTF2IP22 UCK2 RP11-746P2.5 MTND4P24 CIMAP1D RP11-1134I14.4 SLC10A4 RBPMS RNASEH1P2 FHL3 SNX18P5 ZAR1 SLC5A6 PRKD3 HNRNPA1 IGF2BP1 HOXC8 RCOR2 KREMEN2 CPNE7
RSAD1 TENM3 NTF4 CGB7 ZNF692 RP11-834C11.12 RP11-746M1.2 RP11-328P23.2 HNRNPCP2 CTD-2021A8.2 ARHGAP19 LMNB1 POU1F1 LTBP4 ZCCHC3 ITPRIPL1 SERPINF1 ABCD2 BAHCC1 GPHA2 RPSAP72 PRSS51 COX7BP1 SLC39A3 TUBB7P
CCDC74A SEPTIN14P8 HNRNPABP1 DIRAS1 EVA1B FAM27B ISL2 RP11-80H5.5 AC008694.2 LL0XNC01-240C2.1 ARMCX6 HAPLN1 TOMM20P4 ZDHHC20P1 LLNLF-173C4.2 AC009120.3 CTD-2021A8.3 SLC29A2 SLIT2 RP11-763B22.11 CDRT15 RPLP0P1 CHD1L ZNRF2P1 LOC102724560
TBX1 HNRNPA1P4 SCML2 HMGB1P29 SRRT RP11-12A20.13 FREM2 RPS17P11 CTC-338M12.13 RTN2 RPS26P34 MSX2P1 NUTF2P6 SESN2 ISL1 TWIST1 METAP1D CYCSP34 TOMM40L LA16C-2F2.5 HOXC9 KCNQ2 CTC-493P15.2 FGF7P1 SH3BGR
RP11-320N7.1 SELENON QPCT PCK2 SOX8 IPO9 AC009477.7 C16orf86 POGLUT3 H1-7 GOLGA8S SAMD1 FGD1 ABCA7 CTA-246H3.11 EFNA5 LINC01556 EPO HNRNPA1P71 RPSAP63 CNRIP1 LONP1 RP4-706A16.3 HSD17B14 PGBDF
PPP1R9B NAA40 SAPCD2 GAS2L1 CBX2 HOXB3 PHGDH SIGMAR1 PSAT1 ROBO1 FKBP10 RP11-136G2.1 RP11-326C3.16 HMGA1P8 EEF2 RP11-340E6.1 RAVER2 TRGV4 RP11-475I24.9 CBX6 DPPA3P3 RP11-490K7.4 PPM1G KCTD15 RP11-250H24.2
